Organism: Homo sapiens
Source: miEAA, NPInter mature

microRNAs (114):
- hsa-miR-101-3p
- hsa-miR-105-3p
- hsa-miR-1179
- hsa-miR-1202
- hsa-miR-1243
- hsa-miR-1244
- hsa-miR-1255a
- hsa-miR-1255b-5p
- hsa-miR-125a-3p
- hsa-miR-125b-2-3p
- hsa-miR-127-3p
- hsa-miR-128-3p
- hsa-miR-1283
- hsa-miR-1284
- hsa-miR-130a-3p
- hsa-miR-130b-3p
- hsa-miR-132-3p
- hsa-miR-136-3p
- hsa-miR-140-3p
- hsa-miR-143-3p
- hsa-miR-146a-3p
- hsa-miR-149-3p
- hsa-miR-181a-3p
- hsa-miR-181b-5p
- hsa-miR-181c-3p
- hsa-miR-181d-5p
- hsa-miR-186-3p
- hsa-miR-18a-3p
- hsa-miR-18b-3p
- hsa-miR-196b-3p
- hsa-miR-199a-3p
- hsa-miR-199b-3p
- hsa-miR-208a-3p
- hsa-miR-208b-3p
- hsa-miR-212-3p
- hsa-miR-219a-2-3p
- hsa-miR-222-3p
- hsa-miR-223-3p
- hsa-miR-23a-3p
- hsa-miR-23b-3p
- hsa-miR-27a-3p
- hsa-miR-27b-3p
- hsa-miR-296-3p
- hsa-miR-300
- hsa-miR-3065-3p
- hsa-miR-30a-3p
- hsa-miR-30b-3p
- hsa-miR-30c-1-3p
- hsa-miR-30d-3p
- hsa-miR-30e-3p
- hsa-miR-3119
- hsa-miR-3125
- hsa-miR-3133
- hsa-miR-3140-3p
- hsa-miR-3146
- hsa-miR-3148
- hsa-miR-3167
- hsa-miR-3198
- hsa-miR-330-3p
- hsa-miR-340-5p
- hsa-miR-362-5p
- hsa-miR-373-3p
- hsa-miR-381-3p
- hsa-miR-382-3p
- hsa-miR-383-5p
- hsa-miR-4263
- hsa-miR-4282
- hsa-miR-4458
- hsa-miR-4500
- hsa-miR-485-3p
- hsa-miR-500b-5p
- hsa-miR-505-3p
- hsa-miR-513a-3p
- hsa-miR-513b-5p
- hsa-miR-515-3p
- hsa-miR-519d-3p
- hsa-miR-519e-3p
- hsa-miR-520d-3p
- hsa-miR-524-3p
- hsa-miR-526b-3p
- hsa-miR-539-5p
- hsa-miR-545-3p
- hsa-miR-548a-3p
- hsa-miR-548a-5p
- hsa-miR-548b-3p
- hsa-miR-548c-3p
- hsa-miR-548d-3p
- hsa-miR-548e-3p
- hsa-miR-548f-3p
- hsa-miR-548h-5p
- hsa-miR-548i
- hsa-miR-548j-5p
- hsa-miR-548k
- hsa-miR-548m
- hsa-miR-548n
- hsa-miR-548q
- hsa-miR-548t-5p
- hsa-miR-548w
- hsa-miR-559
- hsa-miR-576-3p
- hsa-miR-577
- hsa-miR-582-3p
- hsa-miR-588
- hsa-miR-616-3p
- hsa-miR-624-3p
- hsa-miR-650
- hsa-miR-671-3p
- hsa-miR-7-1-3p
- hsa-miR-7-2-3p
- hsa-miR-770-5p
- hsa-miR-877-3p
- hsa-miR-888-3p
- hsa-miR-9-5p
- hsa-miR-93-3p

microRNA set: MGEA5
